Organism: Danio rerio
Source: Gene Ontology annotations
Aspect: biological process
Further genes annotated only to more specific terms: 347
Evidence codes: IBA biological aspect of ancestor; IEA electronic annotation; IGI genetic interaction; IMP mutant phenotype

Genes annotated directly (2):
- f2rl1.2 (F2R like trypsin receptor 1, tandem duplicate 2): acts upstream of or within, IGI with spint1a PMID:29301867; IMP PMID:29301867
- epcam (epithelial cell adhesion molecule): acts upstream of or within, IMP PMID:19609345

Genes annotated directly: involved in, IBA (7):
sox9a, greb1l, krt96, krt15, krt1-19d, krt1-19e, sox8a

Genes annotated directly: involved in, IEA (14):
cdh10b cdh11 cdh12a cdh12b cdh19 cdh22 cdh24a cdh24b cdh7a cdh8 lama5 si:ch211-186j3.6 si:ch73-74h11.1 si:dkey-22o22.2

GO term: morphogenesis of an epithelium
The process in which the anatomical structures of epithelia are generated and organized. An epithelium consists of closely packed cells arranged in one or more layers, that covers the outer surfaces of the body or lines any internal cavity or tube.
Identifier: GO:0002009
Synonyms: epithelium morphogenesis
Parent terms: is a tissue morphogenesis; part of epithelium development
Child terms with annotated genes: morphogenesis of a polarized epithelium (15); morphogenesis of an epithelial sheet (68); morphogenesis of an endothelium (13); heart rudiment morphogenesis (8); morphogenesis of embryonic epithelium (59); morphogenesis of follicular epithelium (1); epidermis morphogenesis (4); convergent extension (115); epithelial tube morphogenesis (188); morphogenesis of an epithelial fold (1); morphogenesis of a branching epithelium (14); renal vesicle morphogenesis (6); nephron epithelium morphogenesis (16)
